Gene list: TG(24:1(15Z)/18:1(11Z)/20:4(5Z,8Z,11Z,14Z))
Species: Homo sapiens
Database: Harmonizome dataset HMDB Metabolites of Enzymes
Link: http://www.hmdb.ca/metabolites/HMDB52066
Set type: metabolite
Association: protein-metabolite associations by manual literature curation
Measurement: association by literature curation

Genes (34):
APOA1, APOA4, APOA5, APOB, APOC3, APOE, CD36, CEL, CES1, CETP, CPT1A, CPT1B, CPT2, DGAT1, DGAT2, LIPA, LIPC, LIPE, LIPF, LIPG, LPL, MGLL, MOGAT1, MOGAT2, MOGAT3,
MTTP, P4HB, PLB1, PNLIP, PNLIPRP1, PNLIPRP2, PNPLA3, PNPLA4, SLC27A1
